Set: Toll-like receptor binding
Species: Homo sapiens
Database: Harmonizome dataset GO Molecular Function Annotations 2023
Description: Interacting selectively and non-covalently with a Toll-like protein, a pattern recognition receptor that binds pattern motifs from a variety of microbial sources to initiate an innate immune response. (Gene Ontology, GO_0035325)
Link: http://amigo.geneontology.org/amigo/term/GO:0035325
Set type: molecular function
Association: gene-molecular function associations from curated gene annotations
Measurement: association by literature curation

Genes (12):
TLR10, TLR1, TOLLIP, MYD88, TLR6, TIRAP, TLR2, S100A9, DAB2IP, S100A8, CD36, UNC93B1
